# positive regulation of filamentous growth of a population of unicellular organisms

Organism: Candida tropicalis MYA-3404
Source: Gene Ontology annotations
Aspect: biological process
Evidence codes: IEA electronic annotation

Any process that activates or increases the frequency, rate or extent of filamentous growth of a population of unicellular organisms.

Genes annotated directly: acts upstream of or within, IEA (23):
- RAS1 (Ras family GTPase)
- ASH1 (DNA-binding transcription repressor)
- OFI1 (Ofi1p)
- SSU81 (osmosensor)
- CPH1 (homeodomain family transcription factor)
- RIM8 (Rim8p)
- CTRG_01992 (uncharacterized protein)
- CEK1 (mitogen-activated serine/threonine-protein kinase)
- HGC1 (cyclin)
- BRG1 (GATA-type transcription factor BRG1)
- MSB2 (Msb2p)
- SNF2 (SWI/SNF catalytic subunit)
- TEC1 (transcription factor TEC1)
- CRK1 (cyclin-dependent serine/threonine protein kinase)
- RIM20 (Rim20p)
- CYR1 (adenylate cyclase)
- CTRG_00522 (chromatin-remodeling ATPase)
- UME6 (Zn(II)2Cys6 transcription factor UME6)
- HMS1 (Hms1p)
- PDE1 (3',5'-cyclic-nucleotide phosphodiesterase PDE1)
- RIM101 (alkaline-responsive transcriptional regulator)
- SWI1 (Swi1p)
- CPH2 (Cph2p)

Further genes annotated to more specific terms (71):
STP1 SEF1 SLN1 GCN4 ROB1 ECM22 SFL2 SRR1 RAD53 SSK1 FLO8 SRV2 TEA1 MKC1 CSH3 SKN7 SCH9 MDS3 CTRG_02226 MCM1 AHR1 MOB2 GRF10 ZCF29 ZCF3
CLA4 HAP5 TAC1 CTRG_04279 NIK1 GPA2 HST7 CDC42 ZCF31 ACE2 MAC1 TPK2 NDT80 CTRG_01548 MSS11 SIT4 CTA4 ZCF10 AFT2 CHK1 FGR15 SNF5 WOR1 ZCF27 HMO1
CCN1 VPS11 CST20 NGS1 GPR1 ISW2 LYS14 ZCF30 BCR1 HDA1 CDC24 CTRG_00284 CRZ1 BMH1 GLE1 CBK1 SPT6 GCN2 ZCF5 CDC5 STP2

Identifier: GO:1900430
Synonyms: up regulation of filamentous growth of a population of unicellular organisms; up-regulation of filamentous growth of a population of unicellular organisms; upregulation of filamentous growth of a population of unicellular organisms
Parent terms: is a positive regulation of filamentous growth; is a regulation of filamentous growth of a population of unicellular organisms
Regulates: positively regulates filamentous growth of a population of unicellular organisms
Child terms with annotated genes: positive regulation of growth of unicellular organism as a thread of attached cells (21); positive regulation of filamentous growth of a population of unicellular organisms in response to heat (6); positive regulation of filamentous growth of a population of unicellular organisms in response to starvation (25); positive regulation of filamentous growth of a population of unicellular organisms in response to chemical stimulus (15); positive regulation of filamentous growth of a population of unicellular organisms in response to biotic stimulus (54); positive regulation of filamentous growth of a population of unicellular organisms in response to pH (21)
